Organism: Mus musculus
Source: miEAA, NPInter mature

microRNAs (2):
mmu-miR-669g, mmu-miR-686

microRNA set: Tet3
